SPMs and Splicing in Non-Obstructive CAD 300 DEGs in INOCA vs healthy
Homo sapiens, Enrichr library Enrichr Users Contributed Lists 2020

Set type: gene lists contributed by users
Resource: https://maayanlab.cloud/Enrichr

Genes (233):
ABHD5, ABI3, ACOX1, ACTR5, AGAP3, AKT2, ALPK1, ANO9, AP1B1, ARFGAP1, ARHGAP15, ARHGAP4, ARHGDIA, ARL11, ATF6B, ATP13A1, ATP13A2, ATP2A3, BCAS3, BNIP3L, BOP1, BTBD10, BTBD2, CAMKMT, CAPN1,
CAPN15, CAPNS1, CAPNS2, CD7, CD74, CDC25B, CDK14, CDK2AP2, CENPT, CIZ1, CLIP2, CLPTM1, CLUH, CMTM2, COASY, CROCC, CXCR2, CXXC1, DAPK2, DAXX, DCAF12, DCTN1, DCUN1D1, DENND1C, DGKZ,
DOT1L, DPP7, DPP9, DUS1L, EDC4, EGLN1, EHMT2, EML3, ENTPD6, EPHB1, EPHB6, EPN1, ERCC6L2, FAM193B, FBRS, FBXL13, FCGR3A, FCGR3B, GCA, GDI1, GDPD5, GHDC, GIT1, GPAA1, GPS1,
GRN, GYPA, GYPB, GYPE, HMGA1, HSF1, IGSF6, IL1R2, INTS1, IPMK, JPX, KAT2A, KCNJ15, KCNQ1OT1, KHSRP, KIAA0825, KIAA0930, KRI1, KY, LGALS3BP, LLGL2, LMF2, LRG1, LY6E, LY96,
MAK, MALAT1, MAN2C1, MANSC1, MAZ, MBD5, MBNL3, MED24, MGAM, MIGA2, MINK1, MIR223, MIR29A, MME, MPZL3, MSH4, MTA3, NAA60, NABP1, NDOR1, NEDD9, NEK11, NOC2L, NSMF, OSBPL7,
OTUD5, P4HB, PABPC4, PACS2, PAGR1, PARP10, PCED1A, PCNX3, PELI2, PFKL, PGAP3, PHF1, PIGB, PIK3CA, PKM, PKN1, PLCB1, PLCL1, PNPLA2, PNPLA6, PPP1R12B, PPP1R12C, PPP1R3B, PPP2R1A, PPP2R3A,
PRDM5, PRKCSH, PRR14, PTGES2, RAB2B, RABGGTA, RABL6, RELA, RHOT2, RHPN1, RNF126, RNF26, RNPEPL1, S1PR3, SCLT1, SF3A2, SF3B2, SGSM3, SH3BP1, SIRT5, SLC25A23, SLC25A37, SLC35A4, SLC39A13, SLC4A2,
SLC75A1, SLC8A1, SMARCA4, SMARCD1, SMPD1, SOD2, SORBS3, SPDYA, SPNS1, SRRT, ST8SIA4, STK11IP, STK25, STRADB, SUPT5H, TAF1C, TAF6, TANK, TCIRG1, TCP11L2, TELO2, TESK1, TGFB1, THEMIS, TICAM1,
TLR6, TMEM154, TMEM214, TMEM259, TMEM65, TMEM94, TNFRSF10A, TNFRSF10B, TNFRSF10C, TNFRSF10D, TNFSF12, TNFSF12-TNFSF13, TOR2A, TRABD, TRIM28, TSEN54, TSPAN5, TSPYL2, UBE2D1, UBQLN4, UBXN11, UBXN2B, ULK3, URM1, USF2,
USP11, VAMP2, VIPR1, WBP11, XAB2, ZGPAT, ZNF267, ZNF598
